Gene list: PMC2801237__F5
Species: Homo sapiens
Database: Harmonizome dataset PFOCR Pathway Figure Associations 2024
Description: Proposed revised model of mammalian DNA damage response (Pathway Figure Optical Character Recognition, )
Study: PMC2801237
Link: https://pfocr.wikipathways.org/figures/PMC2801237__F5.html
Set type: pathway
Association: protein-pathway associations extracted from figures in published literature
Measurement: association by literature curation

Genes (8):
RAD50, H2AX, ATR, MDC1, RNF8, ATM, BRCA1, MRE11
